# immunodeficiency 117

Organism: Danio rerio
Source: Alliance of Genome Resources disease annotations
Evidence codes: IEA electronic annotation

A T cell and NK cell immunodeficiency that is characterized by increased susceptibility to disseminated mycobacterial infection apparent in early childhood and that has material basis in homozygous mutation in the IRF1 gene on chromosome 5q31.

Associated genes (2):
- irf1a (interferon regulatory factor 1a): implicated via orthology, IEA based on IRF1 (Hsa)
- irf1b (interferon regulatory factor 1b): implicated via orthology, IEA based on IRF1 (Hsa)

Identifier: DOID:0061083
Synonyms: IMD117; Immunodeficiency 117, mycobacteriosis, autosomal recessive
Parent terms: is a autosomal recessive disease; is a T cell and NK cell immunodeficiency; is a Nontuberculous Mycobacterium Infections
